Organism: Homo sapiens
Source: Human Phenotype Ontology gene annotations

Genes with this phenotype in their diseases (23):
- SOCS1 (suppressor of cytokine signaling 1): autoinflammatory syndrome with immunodeficiency (OMIM:619375, 7/10)
- CD19 (CD19 molecule): immunodeficiency, common variable, 3 (OMIM:613493, 4/4)
- PLCG2 (phospholipase C gamma 2): autoinflammation-PLCG2-associated antibody deficiency-immune dysregulation (OMIM:614878, 2/2)
- MAP3K14 (mitogen-activated protein kinase kinase kinase 14): immunodeficiency 112 (OMIM:620449, 2/2)
- LCP2 (lymphocyte cytosolic protein 2): immunodeficiency 81 (OMIM:619374, 1/1)
- CTNNBL1 (catenin beta like 1): immunodeficiency 99 with hypogammaglobulinemia and autoimmune cytopenias (OMIM:619846, 1/1)
- ITPR3 (inositol 1,4,5-trisphosphate receptor type 3): immunodeficiency 133 (OMIM:621254, 1/1)
- IRF4 (interferon regulatory factor 4): immunodeficiency 131 (OMIM:621097, 3/4)
- IKZF2 (IKAROS family zinc finger 2): immunodysregulation with variable immunodeficiency and autoimmunity (OMIM:621233, 1/2)
- IL21 (interleukin 21): IL21-related infantile inflammatory bowel disease (OMIM:615767, 1/1)
- CD40LG (CD40 ligand): hyper-IgM syndrome type 1 (OMIM:308230, 1/1)
- HYOU1 (hypoxia up-regulated 1): granulocytopenia with immunoglobulin abnormality (OMIM:233600, 1/1)
- LRBA (LPS responsive beige-like anchor protein): combined immunodeficiency due to LRBA deficiency (OMIM:614700, 4/4)
- TET2 (tet methylcytosine dioxygenase 2): immunodeficiency 75 (OMIM:619126, 3/3)
- PIK3CD (phosphatidylinositol-4,5-bisphosphate 3-kinase catalytic subunit delta): immunodeficiency 14 (OMIM:615513, 8/16)
- IL6R (interleukin 6 receptor): hyper-IgE recurrent infection syndrome 5, autosomal recessive (OMIM:618944)
- PTCRA (pre T cell antigen receptor alpha): immunodeficiency 126, susceptibility to (OMIM:620931, 1/1)
- REL (REL proto-oncogene, NF-kB subunit): immunodeficiency 92 (OMIM:619652, 1/1)
- PRKCD (protein kinase C delta): autoimmune lymphoproliferative syndrome, type III caused by mutation in PRKCD (OMIM:615559, 1/1)
- ICOS (inducible T cell costimulator): immunodeficiency, common variable, 1 (OMIM:607594, 4/4)
- FNIP1 (folliculin interacting protein 1): immunodeficiency 93 and hypertrophic cardiomyopathy (OMIM:619705, 2/3)
- IRF2BP2 (interferon regulatory factor 2 binding protein 2): immunodeficiency, common variable, 14 (OMIM:617765, 2/3)
- ICOSLG (inducible T cell costimulator ligand): immunodeficiency 119 (OMIM:620825, 1/1)

Phenotype: Decreased class-switched memory B cell proportion
A reduction in the normal proportion of class-switched memory B cells (CD19+/CD27+/IgM+/IgD+) relative to the total number of B cells. Marginal zone B cells undergo limited somatic hypermutation and produce high-affinity IgM and some IgG, whereas class-switched memory B cells synthetize IgG, IgM, and IgA.
Identifier: HP:0030388
Synonyms: Decreased proportion of CD19+CD27+IgD- cells; Decreased proportion of class-switched memory B cells
Parent terms: is a Decreased memory B cell proportion; is a Abnormal class-switched memory B cell proportion
